Organism: Homo sapiens
Source: miEAA, miRWalk Diseases mature

microRNAs (1):
- hsa-miR-21-5p

microRNA set: Polyps
